# regulation of cell migration involved in sprouting angiogenesis

Organism: Danio rerio
Source: Gene Ontology annotations
Aspect: biological process
Evidence codes: IMP mutant phenotype

Any process that modulates the frequency, rate or extent of cell migration involved in sprouting angiogenesis. Cell migration involved in sprouting angiogenesis is the orderly movement of endothelial cells into the extracellular matrix in order to form new blood vessels contributing to the process of sprouting angiogenesis.

Genes annotated directly (1):
- reck (reversion-inducing-cysteine-rich protein with kazal motifs): acts upstream of or within, IMP PMID:26657775

Further genes annotated to more specific terms (5):
srpx2, syk, egfl6, mt2, nrp1a

Identifier: GO:0090049
Parent terms: is a regulation of blood vessel endothelial cell migration
Regulates: regulates cell migration involved in sprouting angiogenesis
Child terms with annotated genes: positive regulation of cell migration involved in sprouting angiogenesis (5)
